mid cerebral vein
Danio rerio, ZFIN single-gene phenotypes, by affected structure or process

The mesencephalic veins (MsV) enter the mid cerebral veins (MCeV) at the dorsal midline. THe MCeVs originate at the dorsal midline, proceed laterally in a ventral direction to drain into the paired primordial midbrain channels (PHBC).

Identifier: ZFA:0005010
Synonyms: MCeV; MeCV; mid-cerebral vein; middle cerebral vein
Parent terms: is a vein; part of cranial blood vessel
Aspect: zebrafish anatomy

Genes whose perturbation gives this phenotype (7):
- aggf1 (angiogenic factor with G-patch and FHA domains 1): (immature) AB + MO2-aggf1 ZDB-PUB-121206-18; (immature) AB + MO1-aggf1 ZDB-PUB-121206-18
- arhgef7b (Rho guanine nucleotide exchange factor 7b): (fragile) arhgef7b<m292/m292> (IND) ZDB-PUB-070629-9
- cygb1 (cytoglobin 1): (decreased amount) cygb1<sud20/sud20> (RW) ZDB-PUB-201229-21
- nrp1b (neuropilin 1b): (decreased length) y1Tg + MO1-nrp1b ZDB-PUB-151021-9; (absent) y1Tg + MO1-nrp1b ZDB-PUB-151021-9
- rspo1 (R-spondin 1): (branching involved in blood vessel morphogenesis decreased process quality) s843Tg/s843Tg + MO3-rspo1 ZDB-PUB-220528-15
- vegfba (vascular endothelial growth factor Ba): (decreased length) y1Tg + MO1-vegfba ZDB-PUB-151021-9; (absent) y1Tg + MO2-vegfba ZDB-PUB-151021-9; (decreased length) y1Tg + MO2-vegfba ZDB-PUB-151021-9; 1 more
- wnt5b (wingless-type MMTV integration site family, member 5b): (decreased size) y1Tg + MO4-wnt5b ZDB-PUB-080922-12
